Disease: combined oxidative phosphorylation defect type 24
Species: Homo sapiens
Database: GenCC gene-disease validity submissions
Identifier: MONDO:0014547

Genes (1):
- NARS2 (asparaginyl-tRNA synthetase 2, mitochondrial): moderate (autosomal dominant, Ambry Genetics); strong (autosomal recessive, Labcorp Genetics (formerly Invitae)) PMID:25385316 PMID:25629079; supportive (autosomal recessive, Orphanet) PMID:25385316; definitive (autosomal recessive, G2P) PMID:25385316 PMID:25629079; 1 more
